GOBP_NEGATIVE_REGULATION_OF_FATTY_ACID_TRANSPORT
Mus musculus, MSigDB 2026.2.Mm, GO biological process

negative regulation of fatty acid transport

Exact source: GO:2000192

Members (10):
- Irs2 (insulin receptor substrate 2)
- Fis1 (fission, mitochondrial 1)
- Atp5pf (ATP synthase peripheral stalk subunit F6)
- Akt2 (Akt serine/threonine kinase 2)
- Thbs1 (thrombospondin 1)
- Cyp4f15 (cytochrome P450, family 4, subfamily f, polypeptide 15)
- Acsl4 (acyl-CoA synthetase long-chain family member 4)
- Hrh2 (histamine receptor H2)
- Agtr2 (angiotensin II receptor, type 2)
- Akt1 (Akt serine/threonine kinase 1)
